Phenotype: Chorioretinitis
Species: Homo sapiens
Database: Human Phenotype Ontology gene annotations
Description: An inflammation of the choroid and retina.
Identifier: HP:0012424
Parent terms: is a Abnormal chorioretinal morphology

Genes with this phenotype in their diseases (2):
- HLA-DRB1 (major histocompatibility complex, class II, DR beta 1): sarcoidosis (OMIM:181000)
- IKBKG (inhibitor of nuclear factor kappa B kinase regulatory subunit gamma): autoinflammatory disease, X-linked (OMIM:301081, 1/3)
